Organism: Homo sapiens
Source: miEAA, TransmiR Transcription factors precursor

microRNAs (2):
hsa-mir-9901 hsa-mir-4485

microRNA set: ELL
